# adherens junction assembly

Organism: Caenorhabditis elegans
Source: Gene Ontology annotations
Aspect: biological process
Evidence codes: IBA biological aspect of ancestor; IDA direct assay

The aggregation, arrangement and bonding together of a set of components to form an adherens junction. An adherens junction is a cell-cell junction composed of the epithelial cadherin-catenin complex at which the cytoplasmic face of the plasma membrane is attached to actin filaments.

Genes annotated directly (2):
- let-413 (PDZ domain-containing protein;Protein Scribble homolog let-413): involved in, IDA PMID:10878806
- tbcd-1 (Tubulin-specific chaperone D): involved in, IBA

Further genes annotated to more specific terms (1):
- dlg-1 (Disks large homolog 1)

Identifier: GO:0034333
Synonyms: adherens junction formation
Parent terms: is a cell-cell junction assembly; is a adherens junction organization
Child terms with annotated genes: zonula adherens assembly (1)
